DLX6 (distal-less homeobox 6)
Homo sapiens, ChEA3 tissue library, skin

Content: genes co-expressed with the factor in samples of this tissue

Co-expressed genes (300):
ADRB1, ZNF414, RP11-451G4.2, ABC7-42418200C9.1, SLC25A48, ZNF66, CD3G, CTD-2062F14.2, PCDH17, SYT12, PPIL6, AC004386.4, CELF4, FAM110D, RP11-628J14.1, SERAC1, CELF5, GBP1P1, RPS3AP46, RP11-154D6.2, SYCP3, NOVA1, RHD, C16orf54, MYO3B,
MTHFD2P1, AFMID, GPR35, TBR1, DPP6, MIR9-1HG, UBTFL11, ARHGAP44, MMACHC, AC083899.1, AC091493.1, CDKL1, PIGX, GCM1, KLLN, SIAE, DAW1, SUZ12P1, ALG14, RPS2P45, EMX2, LMO3, CSF2RA, EFR3B, GRIA4,
TRIM72, HMGN1P14, TMC5, ZNF688, LRRC37A, MS4A2, NEUROD1, PGBD4, LRRC4C, UBTFL9, CNKSR2, STK31, NIFKP4, PCNX2, AL022578.1, ANKS4B, USF1, GPLD1, GDPGP1, SULT1A1, LILRA5, RP4-569D19.5, SCUBE1, RP5-928E24.4, AC098824.6,
PPIAL4G, CFAP157, ZNF333, FAR1P1, SEPHS1P4, HES7, GDF9, PCSK6, DOK2, TRIM80P, PCDHB1, HTATSF1P1, AC002429.5, CRB1, KCNMB1, ZNF578, RP11-93O17.2, LLNLF-187D8.1, ATP8A2, RHOXF2B, FOXB1, GPR85, RSRC1, ELAVL3, CTD-2528L19.4,
AC007562.1, NEK8, SHOX, PCDHGB6, RP11-20I23.3, SFI1, AC008686.1, SLC26A4, C9orf78, STPG3, PDGFA, IL1RAPL1, KCNJ3, RP11-43P5.1, AC092066.6, PPM1N, RP11-113I24.1, BCDIN3D, MS4A10, CACNA1A, ZNF320, PTGIR, YTHDF2P1, FAUP1, RNASEH2B,
RPGRIP1, C19orf48P, RP5-994D16.11, PRR25, HNF1B, CNR2, HIF3A, FBXL17, CHST5, ADAMTS18, MARVELD2, PAH, MON1B, CACNA1D, RP11-74E24.2, SUMO2P6, CTC1, RP1-317E23.6, CNDP1, CTD-2192J16.24, CAMK2B, SIX3, HAUS5, AMER3, TFAP4,
NDUFS7, ZSWIM1, RND1, MDGA2, ZNF652, PDE11A, LYPD4, RP11-503N18.5, BTBD7P1, ENPP7P14, FMR1, TCEAL6, MIA2, MYOG, RP11-354K4.1, C10orf67, RP11-350G24.2, PAK3, OPRK1, NOX4, SAMD13, H2BC26, SHROOM1, FOXP2, DSTNP1,
RAB2B, PTPRR, TRIM41, ZNF527, CCNDBP1, ZNF285, ANKRD13D, DCUN1D3, TNFSF13B, FGF8, DNAJB5P1, ZNF268, TIMM50, RP11-820K3.2, ZC2HC1C, CACNA1E, FBXO48, CTC-471J1.10, KCNJ15, AC003006.7, GPATCH2, MARVELD3, PEAK3, U2AF1L4, SLC29A4,
CDC42SE1, SENP2, RP11-358L22.2, RAB12, FUT2, FGF18, GRM3, HEPACAM, ZNF483, DCAF13P3, NPAS3, PACSIN1, TRIML2, DCLRE1C, HINT3, SCRG1, HOOK2, TAGLN2P1, RP11-44M6.3, CEBPZOS, ZNF70, LGI1, MIGA1, FAM76A, KBTBD7,
FILIP1, CD47, RABGGTB, SLC60A2P1, KXD1, SLITRK4, SCAND3, SETP5, AICDA, CEP152, RP11-556O9.3, SRGAP2B, LIN52, SAMD3, TNFSF15, AC007229.3, SSX14P, FSD2, RGS7BP, IGKV2D-38, RP11-326A19.2, IGHVIII-67-3, IGHVIII-26-1, RP4-655C5.7, CTD-3216D2.4,
RP11-468N14.8, REXO1L9P, RP11-413N13.1, RP11-529J17.5, IGHVII-67-1, RP11-76H14.5, NMTRS-TGA3-1, AC010518.3, CTD-2057D4.2, RP11-395E19.5, RP11-1437A8.2, USP9YP16, AC005042.1, AC006499.9, AC008622.1, AC009121.1, AC011380.1, AC012363.1, AC016734.1, AC018902.1, AC022210.1, AC026449.1, AC055866.1, AC063956.1, AC063956.2,
AC069499.1, AC073130.2, AC104581.1, AC105009.1, AL138751.1, AL158839.1, AL162426.1, AL356135.1, AP001888.1, CH17-184J24.2, CH17-184J24.3, CH17-184J24.4, CH17-220P3.1, CH17-220P3.2, CH17-220P3.3, CR759815.1, CR847794.1, CT476828.15, CT476828.7, CT476828.8, GU182339.6, GU182343.5, GU182351.11, GU182354.3, GU182354.5
